Organism: Homo sapiens
Source: DisGeNET, all sources
Class: Neoplastic Process

Score below 0.1, mostly text-mined (12):
TP53, CDH6, EGFR, ERBB2, HMGA1, MMP2, MYC, MYCN, S100A4, ELAPOR1, MUC16, CTCFL

Disease: Malignant Mixed Mesodermal (Mullerian) Tumor
UMLS: C1334603
